GO term: meiotic spindle organization
Species: Dictyostelium discoideum
Database: Gene Ontology annotations
Description: A process that is carried out at the cellular level which results in the assembly, arrangement of constituent parts, or disassembly of the microtubule spindle during a meiotic cell cycle.
Identifier: GO:0000212
Synonyms: meiotic spindle organisation; spindle organization during meiosis
Parent terms: is a spindle organization; is a meiotic cell cycle process
Aspect: biological process
Evidence codes: IBA biological aspect of ancestor

Genes annotated directly (1):
- tubC (gamma tubulin): involved in, IBA
